Organism: Macaca mulatta
Source: Gene Ontology annotations
Aspect: biological process
Evidence codes: IBA biological aspect of ancestor; IEA electronic annotation

Genes annotated directly (1):
- FH: involved in, IEA; IBA

GO term: fumarate metabolic process
The chemical reactions and pathways involving fumarate, the anion of trans-1,2-ethenedicarboxylic acid, the diastereoisomer of maleate. It is a key intermediate in metabolism and is formed in the TCA cycle from succinate and converted into malate.
Identifier: GO:0006106
Synonyms: fumarate metabolism
Parent terms: is a dicarboxylic acid metabolic process
